# ligand-gated sodium channel activity

Organism: Danio rerio
Source: Gene Ontology annotations
Aspect: molecular function
Evidence codes: IBA biological aspect of ancestor; IDA direct assay; IEA electronic annotation

Enables the transmembrane transfer of a sodium ion by a channel that opens when a specific ligand has been bound by the channel complex or one of its constituent parts.

Genes annotated directly (7):
- tpcn1 (two pore segment channel 1): enables, IEA
- asic1c (acid-sensing (proton-gated) ion channel 1c): enables, IDA PMID:14970195; IEA
- asic1a (acid sensing ion channel subunit 1a): enables, IDA PMID:14970195; IEA
- asic2 (acid sensing ion channel subunit 2): contributes to, IBA | enables, IEA
- asic4a (acid sensing ion channel subunit family member 4a): enables, IDA PMID:14970195; IDA PMID:17686779
- asic4b (acid sensing ion channel subunit family member 4b): contributes to, IBA
- asic1b (acid sensing ion channel subunit 1b): enables, IDA PMID:14970195; IEA

Further genes annotated to more specific terms (7):
grik1a grik1b grik2 grik3 grik4 grik5 si:ch211-264f5.8

Identifier: GO:0015280
Parent terms: is a sodium channel activity; is a ligand-gated monoatomic cation channel activity
Child terms with annotated genes: kainate selective glutamate receptor activity (7); pH-gated sodium channel activity (2)
